Kinase: GSK3B (glycogen synthase kinase 3 beta)
Species: Homo sapiens
Database: KEA3, PhosphoSitePlus 2021 library
Content: substrates from PhosphoSitePlus

Substrates (152):
GCM1, CCND2, STAT3, SNCAIP, FOXL2, CEBPD, CEBPB, CIITA, LRP6, HSF1, FANCL, PRKCE, NEFH, NR3C1, GFI1, APBB1, DROSHA, CABYR, CLASP2, CCNE1, PTTG1, BCAM, RCAN1, BCLAF1, IKBKG,
E2F1, TRAF6, SUFU, DPYSL5, MYCL, ATXN3, HSPA1B, FBXO4, RASSF1, FOXM1, MUC1, RELB, PHLPP1, KLC2, RFX1, DSP, NFKB2, GRB14, ADD2, AKAP11, PTEN, SNAI1, BCL2L12, CLOCK, CDKN1A,
JUNB, PSEN1, EZH2, MAPRE1, RICTOR, RXRA, ZNF281, NFE2L1, MAFA, TNKS, MAP3K11, PPIF, CREB1, OGT, PRKAA1, CAP1, FRAT1, VDAC1, OSBP2, NBR1, DPYSL3, BCL2L1, KAT5, DCX, MYLK,
MYCN, NFE2L2, EIF4EBP1, PICK1, NIFK, JUN, SP1, BAX, FOXP3, CDX2, CDC25A, XIAP, MAPT, ESR1, SNCA, DES, BLM, MITF, DNM1L, SNAI2, HDAC4, RPTOR, PIAS1, BORA, MARK2,
SOX9, BMAL1, IRF1, GSK3B, CCND3, WEE1, MYC, PGR, HSP90AA1, KLF5, TOP2A, SMAD1, GYS1, SMAD4, STAT2, ZNF322, HSP90AB1, KDM1A, CCND1, H1-5, CTNNB1, SFPQ, GLE1, CD274, NACA,
SPAG5, SREBF1, PKM, FCAR, UNG, GATA6, MACF1, NR1D1, MCL1, RELA, RAB11FIP5, MYBPC3, RBM38, DPYSL2, STK38, USF1, HRAS, PPP1R2, CTPS1, VHL, IL17RA, APC, USF2, EGLN2, TP53,
IRF3, HNRNPD
